Organism: Sus scrofa
Source: Gene Ontology annotations
Aspect: molecular function
Evidence codes: IBA biological aspect of ancestor; IEA electronic annotation

Genes annotated directly (3):
- CAV3 (caveolin 3): enables, IEA
- CNST: enables, IEA; IBA
- SRC (SRC proto-oncogene, non-receptor tyrosine kinase): enables, IEA

GO term: connexin binding
Binding to a connexin, any of a group of related proteins that assemble to form gap junctions.
Identifier: GO:0071253
Parent terms: is a protein binding
